microRNA set: G-quadruplex RNA binding (GO:0002151)
Species: Homo sapiens
Database: miEAA, GO Annotations indirect mature

microRNAs (108):
- hsa-let-7a-3p
- hsa-let-7a-5p
- hsa-let-7b-5p
- hsa-let-7e-5p
- hsa-miR-101-3p
- hsa-miR-107
- hsa-miR-10a-5p
- hsa-miR-124-3p
- hsa-miR-125a-5p
- hsa-miR-125b-5p
- hsa-miR-1260b
- hsa-miR-1277-5p
- hsa-miR-128-3p
- hsa-miR-129-5p
- hsa-miR-1295b-3p
- hsa-miR-130b-3p
- hsa-miR-143-5p
- hsa-miR-148a-5p
- hsa-miR-149-5p
- hsa-miR-15b-5p
- hsa-miR-16-5p
- hsa-miR-185-5p
- hsa-miR-190a-3p
- hsa-miR-193b-3p
- hsa-miR-1976
- hsa-miR-21-5p
- hsa-miR-2113
- hsa-miR-219b-3p
- hsa-miR-22-5p
- hsa-miR-221-3p
- hsa-miR-26a-1-3p
- hsa-miR-26a-2-3p
- hsa-miR-26b-5p
- hsa-miR-302f
- hsa-miR-30a-5p
- hsa-miR-3123
- hsa-miR-3125
- hsa-miR-3150b-3p
- hsa-miR-3175
- hsa-miR-3177-5p
- hsa-miR-3180-5p
- hsa-miR-32-5p
- hsa-miR-320a-3p
- hsa-miR-324-3p
- hsa-miR-335-5p
- hsa-miR-34a-5p
- hsa-miR-3675-3p
- hsa-miR-370-3p
- hsa-miR-374a-5p
- hsa-miR-3916
- hsa-miR-3919
- hsa-miR-3944-5p
- hsa-miR-410-3p
- hsa-miR-4279
- hsa-miR-4306
- hsa-miR-4644
- hsa-miR-4684-5p
- hsa-miR-4716-3p
- hsa-miR-4720-3p
- hsa-miR-4723-5p
- hsa-miR-4747-3p
- hsa-miR-4773
- hsa-miR-4783-5p
- hsa-miR-4784
- hsa-miR-4786-5p
- hsa-miR-4804-3p
- hsa-miR-484
- hsa-miR-488-5p
- hsa-miR-5008-5p
- hsa-miR-5011-5p
- hsa-miR-511-3p
- hsa-miR-520a-5p
- hsa-miR-525-5p
- hsa-miR-548aa
- hsa-miR-548ap-3p
- hsa-miR-548as-3p
- hsa-miR-548at-3p
- hsa-miR-548at-5p
- hsa-miR-548ay-3p
- hsa-miR-548c-3p
- hsa-miR-548t-3p
- hsa-miR-5579-5p
- hsa-miR-5580-3p
- hsa-miR-5584-3p
- hsa-miR-5698
- hsa-miR-589-3p
- hsa-miR-603
- hsa-miR-6089
- hsa-miR-645
- hsa-miR-6502-3p
- hsa-miR-6507-5p
- hsa-miR-6731-5p
- hsa-miR-6758-5p
- hsa-miR-6771-3p
- hsa-miR-6794-5p
- hsa-miR-6856-5p
- hsa-miR-6859-5p
- hsa-miR-6870-5p
- hsa-miR-6893-3p
- hsa-miR-7111-5p
- hsa-miR-7112-5p
- hsa-miR-8085
- hsa-miR-8485
- hsa-miR-877-5p
- hsa-miR-92a-3p
- hsa-miR-92b-3p
- hsa-miR-93-3p
- hsa-miR-933
